Organism: Homo sapiens
Source: Enrichr library COVID-19 Related Gene Sets 2021
Set type: gene sets from coronavirus studies: infection signatures, host interactors and screen hits
Resource: https://maayanlab.cloud/covid19/

Genes (224):
A1CF, ABCA1, ACTG2, ADAM12, ADAM19, ADAMTS5, AFAP1L2, AKAP12, AKR7A3, AMIGO2, AMPH, ANGPTL5, ANKLE1, ANKRD1, ANO1, ANXA10, APOE, ARHGEF39, ARSI, ASTN1, ATP6V0D2, BCAT1, BMP6, BRCA2, BUB1B,
CACNA2D2, CALD1, CAMP, CCDC184, CCK, CCRL2, CD1A, CD2, CD70, CDC20B, CDH13, CDH6, CEP55, CIMAP1A, CIMAP1C, CNN1, COL12A1, COL1A1, COL1A2, COL3A1, COL4A2, COL5A2, COL7A1, COMP, CPA3,
CRLF1, CSF2, CSPG4, CSTL1, CT45A5, CTNND2, CXCL13, CXCL14, CXCR3, CYP2C8, DCST1, DEFB106B, DLGAP5, DLL3, DNAJC5G, DOK5, DPEP2, DPYSL3, DSC2, ECM1, ENPP2, FABP5, FAP, FAR2, FGF1,
FGF5, FGL1, FILIP1L, FLI1, FLRT2, FN1, GDPD4, GJB6, GJC3, GPR21, GTSE1, HBZ, HLA-DQA1, HSPB3, IGF2, IGFL2, IL33R, ITGAD, ITGAL, ITGB3, ITGB6, IVL, JAKMIP3, KANK4, KIAA1549L,
KIF18B, KIF20A, KLK5, KRT16, KRT17, KRT38, KRT6A, KRT6C, KRTAP11-1, KRTAP2-3, LAMA3, LAMC2, LGALS1, LIPG, LOXL2, LRRC17, LRRC39, LTA, LYG2, LYZL1, MAGEA8, MAP2, MBLAC2, MCAM, MLIP,
MMP1, MMP10, MMP12, MMP13, MMP2, MMP3, MMP9, MSX2, MYCT1, MYL2, MYL9, MYLK, MYO1G, NGB, NNMT, NOX4, NPPB, NTRK1, NUDT10, OLFM4, OLFML3, OR11H12, OR1S2, OR2T5, OR2W1,
OR5F1, OR6K2, OR6Y1, ORC1, OTP, PABPC4L, PADI4, PAMR1, PCDH10, PCDHB1, PCDHGB1, PLTP, PMCH, PMEPA1, PRPH, PRY2, PTPRB, RASL11B, RBMY1B, RDH12, RHCG, ROR1, SCGN, SDC3, SEMA7A,
SERPINA3, SERPINE2, SHCBP1, SHOX, SIX3, SKA1, SLC16A10, SLC17A9, SLC24A4, SLC26A7, SLC30A3, SLC32A1, SLC38A3, SLC39A12, SLC4A9, SLC6A2, SOST, SOX3, SPARC, SPEM1, SPINK1, SPOCD1, SPOCK1, SPP2, SRPX,
SRRM4, STAT4, STK32A, STON1, STRA6, TAGLN, TCF23, TENM2, TF, THBS2, TM6SF1, TMEM130, TMSB15B, TNFRSF10D, TREM1, TRIP13, TRPM5, TUBB3, UGT3A1, UNC80, VCAN, VIM, VIT, ZIM2

Set: SARS perturbation; 264 Down Genes from GEN3VA; Human airway epithelium (HAE) cells; Accession: GSE47961 Platform: GPL6480; Entry 2
Study: GSE47961
